Gene set: Pearson marrow-pancreas syndrome
Species: Homo sapiens
Database: Enrichr library Rare Diseases AutoRIF Gene Lists
Set type: genes associated with a disease
Resource: https://amp.pharm.mssm.edu/geneshot/

Genes (43):
CFTR, ABO, RET, ANG, FGG, CASR, MAK, GLRX5, CEL, C7, CLDN2, CTRC, CD36, SLC25A38, CPT2, ACADS, HP, TMEM135, RHO, GCDH, SPINK1, C2, SIRT1, ACAD9, ACADVL,
MGA, NDUFB11, MARS1, TG, LCT, PPARGC1A, GATA1, C3, PGC, PRSS1, VIP, MCCC1, ACD, CPT1A, HSPA9, LARS1, ALAS2, CA2
